# 15609407-Table2

Organism: Homo sapiens
Source: Harmonizome dataset GeneSigDB Published Gene Signatures
Set type: PubMedID
Association: gene-PubMedID associations by PubMedID of publication reporting gene signature
Measurement: association by data aggregation

Genes (13):
RHOC, RAB5C, TDP2, C1QTNF1, TERF2, SRGAP2, FOS, G3BP2, GRB7, ANXA10, JUNB, FGFR4, SMG1

Study: PMID:15609407
Link: http://genesigdb.org/genesigdb/signaturedetail.jsp?signatureId=15609407-Table2
